# positive regulation of cytokine production involved in immune response

Organism: Homo sapiens
Source: miEAA, miRPathDB GO Biological process mature

microRNAs (5):
hsa-miR-451a, hsa-miR-106a-5p, hsa-miR-190a-3p, hsa-miR-668-3p, hsa-miR-146a-5p
